GO term: ribonuclease P activity
Species: Caenorhabditis elegans
Database: Gene Ontology annotations
Description: Catalysis of the endonucleolytic cleavage of RNA, removing 5' extra nucleotides from tRNA precursor.
Identifier: GO:0004526
Synonyms: RNase P; tRNA 5' leader endonuclease activity
Parent terms: is a tRNA-specific ribonuclease activity; is a RNA endonuclease activity producing 5'-phosphomonoesters, hydrolytic mechanism
Aspect: molecular function
Evidence codes: IBA biological aspect of ancestor; IEA electronic annotation; ISS sequence or structural similarity

Genes annotated directly (2):
- rpr-1 (ncRNA): enables, IEA
- popl-1 (Ribonucleases P/MRP protein subunit popl-1): contributes to, IBA | enables, IEA; ISS
